PMC3107100__F1
Homo sapiens, Harmonizome dataset PFOCR Pathway Figure Associations 2024

Genetic alterations in glioblastoma signal transduction pathways (adapted from Parsons et al) (Pathway Figure Optical Character Recognition, )

Study: PMC3107100
Link: https://pfocr.wikipathways.org/figures/PMC3107100__F1.html
Set type: pathway
Association: protein-pathway associations extracted from figures in published literature
Measurement: association by literature curation

Genes (7):
MDM2, TP63, PTEN, SRC, NF1, EGFR, CDKN2B
